# mapk14

Organism: Homo sapiens
Source: Harmonizome dataset GeneRIF Biological Term Annotations
Set type: biological term
Association: gene-biological term associations from literature-supported statements describing functions of genes
Measurement: association by literature curation

mitogen-activated protein kinase 14. The protein encoded by this gene is a member of the MAP kinase family. MAP kinases act as an integration point for multiple biochemical signals, and are involved in a wide variety of cellular processes such as proliferation, differentiation, transcription regulation and development. This kinase is activated by various environmental stresses and proinflammatory cytokines. The activation requires its phosphorylation by MAP kinase kinases (MKKs), or its autophosphorylation triggered by the interaction of MAP3K7IP1/TAB1 protein with this kinase. The substrates of this kinase include transcription regulator ATF2, MEF2C, and MAX, cell cycle regulator CDC25B, and tumor suppressor p53, which suggest the roles of this kinase in stress related transcription and cell cycle regulation, as well as in genotoxic stress response. Four alternatively spliced transcript variants of this gene encoding distinct isoforms have been reported. [provided by RefSeq, Jul 2008] (NCBI Entrez Gene Database, 1432)

Genes (8):
- ACTN4 (actinin alpha 4)
- HBEGF (heparin binding EGF like growth factor)
- MAP2K3 (mitogen-activated protein kinase kinase 3)
- MAPK12 (mitogen-activated protein kinase 12)
- MAPK14 (mitogen-activated protein kinase 14)
- MAPKAPK2 (MAPK activated protein kinase 2)
- TAB1 (TGF-beta activated kinase 1 (MAP3K7) binding protein 1)
- TP53 (tumor protein p53)
